GO term: RISC complex binding
Species: Danio rerio
Database: Gene Ontology annotations
Description: Binding to a RISC complex.
Identifier: GO:1905172
Synonyms: RNA-induced silencing complex binding
Parent terms: is a ribonucleoprotein complex binding
Aspect: molecular function
Evidence codes: IEA electronic annotation

Genes annotated directly (1):
- csde1 (cold shock domain containing E1, RNA-binding): enables, IEA
